Organism: Canis lupus familiaris
Source: Gene Ontology annotations
Aspect: biological process
Evidence codes: IEA electronic annotation; ISS sequence or structural similarity

Genes annotated directly (2):
- EGFR (epidermal growth factor receptor): involved in, IEA
- CCND1 (cyclin D1): involved in, ISS

Further genes annotated to more specific terms (10):
- OPN1SW (opsin 1, short wave sensitive)
- MMP3 (matrix metallopeptidase 3 (stromelysin 1, progelatinase))
- MMP9 (matrix metallopeptidase 9)
- OPN3 (opsin 3)
- PPID (peptidylprolyl isomerase D)
- OPN5 (opsin 5)
- CERS1 (ceramide synthase 1)
- MMP1 (matrix metallopeptidase 1)
- TIMP1 (TIMP metallopeptidase inhibitor 1)
- MMP2 (matrix metallopeptidase 2)

GO term: response to UV-A
Any process that results in a change in state or activity of a cell or an organism (in terms of movement, secretion, enzyme production, gene expression, etc.) as a result of a UV-A radiation stimulus. UV-A radiation (UV-A light) spans the wavelengths 315 to 400 nm.
Identifier: GO:0070141
Synonyms: response to UV-A light stimulus; response to UV-A radiation stimulus; response to UVA light stimulus; response to UVA radiation stimulus
Parent terms: is a response to UV
Child terms with annotated genes: cellular response to UV-A (10)
